Organism: Homo sapiens
Source: TargetScanHuman 8.0
Method: default predictions from seed matches in 3' UTRs; a lower score predicts stronger repression

Cumulative weighted context++ score -0.4 or lower (28):
MARCHF5, HMG20A, PABPN1, RBM15, UBE2QL1, MRPL51, RAB13, RNASEL, RSPH4A, ID1, GNGT1, RUNDC3B, HIGD1B, CYP20A1, MPST, DONSON, LDLRAP1, TIFAB, BCL2L2-PABPN1, PAXIP1-AS2, FASLG, ARHGEF33, FKBP1B, CCNB2, RPL36,
ADAP2, PEX2, LYRM7

Score from -0.4 to -0.2 (131):
PRRX1, TCEA3, SSR2, PAXIP1, CA5B, SFMBT1, NCOA1, MOCS2, AEBP2, AC022532.1, RPL37, FBN2, KDM6B, KCNN3, YTHDF2, CYP2U1, TRAF3, ELOVL4, RBM7, NRXN3, KLHL28, GHDC, FOCAD, MMGT1, PKP4,
LZIC, VSTM4, GPRIN2, TBPL1, ACTR3, NSRP1, ZFP62, WDR77, EIF4A2, RTN4, PARVA, ZCCHC24, SACK1F, IGFBP5, ATP1B4, ENPP2, LPAR1, CCL28, CREBZF, MLANA, RORB, TMED5, JDP2, MOG, FBXL16,
VPS13D, CTB-186H2.3, TPST2, ZBTB8A, CREB1, MRPL2, URM1, CEP41, FRZB, UCK2, CCR7, AC074091.13, ZNF507, HSPBAP1, C3orf70, ADH1B, ZKSCAN1, TSN, TCEANC2, KCNK1, BDP1, RNF24, EFNB2, DCAF5, CAMK2N1,
BCOR, PCNT, FZD4, RBMX, PSMA4, GNA11, ACTR1A, DENND4A, PIGA, C1orf115, BAG2, SLC43A1, ADORA2A, VGLL2, NPTN, GSPT1, RBFOX2, TRHDE, SCOC, GPR12, CAV1, CDK8, RAB21, MDM4, RSPRY1,
FAT3, RAB3B, PSMD1, FSHR, IL10RB, FAM168A, AK4, UBTD2, MBNL1, EBF3, CREBBP, AWAT2, EPM2AIP1, XPO4, TNFSF10, NRIP1, MINDY2, TCEANC, C21orf91, HOXC4, DNAJB14, UBE2Z, CLPP, AL357673.1, BRCC3,
OMA1, IL6ST, HMGB1, MEGF9, TLK2, FRA10AC1

Score weaker than -0.2, or not scored (396):
ADAMTS5, AHCYL2, NFIA, ATP6V0D1, AFF3, SC5D, CSNK2A1, REV3L, CCDC85C, TRIP4, MRRF, SMYD1, ANAPC16, SH3PXD2B, GDF2, NEMP1, PLEKHM3, ACTG2, SACK1D, HYCC2, JAG1, MUCL3, ZG16, GCLC, PRR14L,
NABP1, TMEM221, PTPN11, TFCP2, GLTP, CYTIP, CYLD, KAT7, KIAA1958, PRR3, NUFIP1, TAP2, TTL, PLD1, PNISR, TTLL4, EIF4EBP1, TPD52, AQR, AMER1, SIGLEC1, PRKACB, BDNF, DCAF17, JADE1,
PIGX, ARHGEF17, WWC3, RCAN3, ANK3, RAB27A, KCMF1, SUGT1, CBX5, TNKS, WDR41, HNRNPA3, PRP4K, PTGFRN, KCNQ3, LINC02875, CNTN2, MIEF1, ANKRD17, DYNLL2, PSTPIP2, PHEX, DCP2, HNRNPU, VGF,
NECTIN1, SDC3, NAA25, HNRNPC, FAIM2, TTC28, KIF26B, MLEC, METTL14, C17orf75, LINGO1, ABHD6, APOLD1, PLPP3, TBC1D1, EIF2AK2, MED13, RELCH, FXR1, MORC3, RNF115, SESN3, KDM2A, RNF20, GAN,
BLTP3A, TET3, SREK1, SCN1A, TARS1, RPRD1B, NKPD1, RNF149, HYCC1, ZNF322, MEMO1, WT1, HSPA13, MIB1, MARK4, EID1, NRXN2, PDLIM5, GATAD2A, SETD1B, KCNS1, SBNO1, DMRTA1, NUP50, CLIC4,
LRRTM3, IGF2BP1, FHL5, YY1, VWC2, RUNDC1, POTEG, PGM2L1, HDAC4, SMCHD1, ALX1, SPATA6L, NCOA7, DGAT2, DLX4, VPS13B, PLGRKT, MTCL3, SLC43A2, PRELP, TOPBP1, VAPA, EMB, TMEM44, SRSF10,
SYTL4, OS9, TGFBR1, SYN1, ATP6V1E1, KDM5C, RNF222, PRORP, CAPN6, CISD2, IPO7, BCL6, ERAP1, CELF3, PM20D2, GCNT4, SDC2, ZNF226, CLNS1A, MEN1, CDC73, C7, IER3IP1, IRS4, PXK,
TMED3, HEYL, SYNGR1, PGAP2, CYBB, TXNRD2, AGO1, DZIP1, GINM1, CHD2, FMNL3, UBE4A, NECTIN3, CTBP2, RAP1A, PRPF40A, ZNF746, POTEM, SENP6, HELZ, SLC22A23, IPCEF1, SH2D2A, ZBTB20, APPL1,
TIMM10, KIF6, NAA40, LDHA, PDK3, WDR55, CCPG1, MARCHF3, TIGD2, LRRC14, GJA3, DNAJC15, CHURC1, RSKR, BRWD1, PTAR1, AZIN1, IL1RAPL1, FOXD2, UBE2J1, CNBP, ZFP37, PHLDA1, LRP8, MRPL35,
AKIRIN1, GTPBP10, THBD, SPICE1, ZNRF3, URGCP, CASTOR3P, KAT2B, DIS3, DSE, PLXDC2, PTPRA, MSANTD4, SFPQ, TRMT9B, ARHGAP6, SRI, IL10RA, CIAO1, NUDCD3, FBXL4, ATAD1, APTX, GIGYF1, PSEN1,
SLC8A1, PARP14, HERPUD1, ADAT2, VTA1, VSTM5, TSKU, MARCHF6, EMC3, MAGI1, BRMS1L, SETD9, CAMK2D, TMEM164, KPNA6, SASH1, APBB2, WIPF2, CCDC69, LPAR3, DDX54, LAMTOR3, SLC25A11, SLC30A4, ZFP36L2,
NOTCH2, TNR, ZNF106, PCNX1, RAP1GDS1, ZNF207, ZBTB3, PBRM1, TRMO, ARMC10, TRABD2B, NDNF, ALG9, RNF214, ST8SIA3, BNC2, SMG1, HOXD12, RBPJ, KIAA0930, RBM8A, ATP8B2, KCNE4, KDM5A, ABCB8,
INSIG2, RASSF8, SSH3, GNAI2, MEF2A, ZNF81, SYPL1, CRHR2, FBXO47, HNRNPK, TFIP11, FOSL2, ITGA7, EIF4E3, ATXN7L3, CPSF2, SIM1, RPS6KA5, CSRNP3, FHIP2B, CNNM2, SOX9, CALR, RP11-192H23.4, SCN9A,
ABHD5, ERCC6L, RETREG2, PDE7B, GPC4, UGCG, CHML, ANKRD50, RNF11, TFCP2L1, ZNF292, STC2, PAX5, AAK1, TBC1D10B, ZCCHC14, AFF4, NRG3, ST13, AP5B1, TCF7, KCTD12, C1RL, VCF2, MYO1H,
RPF2, TENM1, F2RL1, GRIN2A, DOCK5, AMOT, RSU1, FOXK2, CEP15, POMT2, SPRING1, PDCL, CCNT1, SLC9A7, NDRG3, UBR7, ARHGAP24, SPN, UBN2, RTN4IP1, USP9X, PTPRT, NIPAL1, TMEM178B, AMER2,
CLIC5, MTERF2, KDM5B, OTUD7A, SP1, SRSF7, TNFSF15, SFXN2, CCL16, HTR2C, RTTN, SH3PXD2A, KCND3, PLA2G12A, ABHD15, PLA2G4A, BCKDK, PPM1K, MBTD1, CYB5R4, B3GAT2

microRNA family: miR-670-3p (seed UUCCUCA)
Members: hsa-miR-670-3p UUUCCUCAUAUUCAUUCAGGA
